Organism: Mus musculus
Source: miEAA, miRTarBase mature

microRNAs (4):
mmu-miR-149-5p, mmu-miR-30e-5p, mmu-miR-758-3p, mmu-miR-7b-5p

microRNA set: Ptgfrn
